# negative regulation of extracellular matrix organization

Organism: Rattus norvegicus
Source: Gene Ontology annotations
Aspect: biological process
Evidence codes: IEA electronic annotation; ISO sequence orthology

Any process that stops, prevents or reduces the frequency, rate or extent of extracellular matrix organization.

Genes annotated directly (1):
- Fap (fibroblast activation protein, alpha): involved in, IEA; ISO

Further genes annotated to more specific terms (26):
- Adtrp (androgen-dependent TFPI-regulating protein)
- Antxr1 (ANTXR cell adhesion molecule 1)
- Chadl (chondroadherin-like)
- Cst3 (cystatin C)
- Dpp4 (dipeptidylpeptidase 4)
- Emilin1 (elastin microfibril interfacer 1)
- Gdpd2 (glycerophosphodiester phosphodiesterase domain containing 2)
- Mir145 (microRNA 145)
- Mir18a (microRNA 18a)
- Mir19a (microRNA 19a)
- Mir19b1 (microRNA 19b-1)
- Mir19b2 (microRNA 19b-2)
- Mir27b (microRNA 27b)
- Mir9-1 (microRNA 9-1)
- Mir9-2 (microRNA 9-2)
- Mir9-3 (microRNA 9-3)
- Mir92a1 (microRNA 92a-1)
- Mir92a2 (microRNA 92a-2)
- Mir98 (microRNA 98)
- Notch1 (notch receptor 1)
- Pparg (peroxisome proliferator-activated receptor gamma)
- Reck (reversion-inducing-cysteine-rich protein with kazal motifs)
- Tgfbr3 (transforming growth factor beta receptor 3)
- Timp3 (TIMP metallopeptidase inhibitor 3)
- Tnfrsf1a (TNF receptor superfamily member 1A)
- Tnfrsf1b (TNF receptor superfamily member 1B)

Identifier: GO:1903054
Synonyms: down regulation of extracellular matrix organisation; down regulation of extracellular matrix organization; down-regulation of extracellular matrix organisation; down-regulation of extracellular matrix organization; downregulation of extracellular matrix organisation; downregulation of extracellular matrix organization
Parent terms: is a negative regulation of cellular component organization; is a regulation of extracellular matrix organization
Regulates: negatively regulates extracellular matrix organization
Child terms with annotated genes: negative regulation of extracellular matrix constituent secretion (4); negative regulation of extracellular matrix disassembly (9); negative regulation of extracellular matrix assembly (13); negative regulation of collagen fibril organization (2)
